heart transplant complications
Homo sapiens, Harmonizome dataset GAD Gene-Disease Associations

disease cluster belonging to disease group other (Genetic Association Database)

Set type: disease
Association: gene-disease associations curated from genetic association studies
Measurement: genetic association by data aggregation from genome-wide association and other genetic association studies

Genes (10):
- CCL5 (C-C motif chemokine ligand 5)
- CCR2 (C-C motif chemokine receptor 2)
- IL10 (interleukin 10)
- CCR5 (C-C motif chemokine receptor 5)
- TGFB1 (transforming growth factor beta 1)
- CX3CR1 (C-X3-C motif chemokine receptor 1)
- IFNG (interferon gamma)
- TNF (tumor necrosis factor)
- HMOX1 (heme oxygenase 1)
- IL6 (interleukin 6)
